# Stress cardiomyopathy

Organism: Homo sapiens
Source: Enrichr library Rare Diseases GeneRIF ARCHS4 Predictions
Set type: genes associated with a disease
Resource: https://www.ncbi.nlm.nih.gov/gene/about-generif

Genes (200):
PEBP4, APOBEC2, ENO3, FHL3, VGLL2, PDE4DIP, TNNC1, TRIP10, MYOM1, CTNNA3, ALPK3, SCN4A, S100A1, MYADML2, CASQ1, JPH2, NRAP, TOM1L2, RPL3L, FYCO1, MYH2, MYL1, SLN, SYNPO2L, TRIM63,
SYPL2, PERM1, NEB, SGCG, MFN2, ANKRD2, MYLK2, SNTA1, ACTA1, LRRC39, ATP2A2, SRL, MB, OPTN, C10orf71, MYOM3, LRRC14B, RPL7P3, KLHL38, STAC3, ESRRA, LDB3, MYBPC1, ITGA7, RBM24,
PLPP7, ANKRD1, PRKACA, USP13, HSPB7, LMOD2, DUSP3, ACTN2, CORO6, UNC45B, HHATL, CH17-472G23.4, TRDN, RYR1, TNNI3, SMTNL2, MYBPC2, POPDC2, NFE2L1, FITM1, PACSIN3, TTN, RP11-766F14.2, CKMT2, PGM1,
FHL1, PGAM2, SYNPO, TPM2, SHISA4, COX6A2, PFKM, ADPRHL1, NEBL, SPEG, SCN5A, GPD1L, HSPB3, PROB1, KLHL40, CKM, CMYA5, PDLIM3, PDLIM5, SLC25A4, TMEM38A, SMYD1, PYGM, DCAF6, NPY6RP,
UCP3, KLHL41, MLIP, STYXL2, CAVIN4, ANKRD23, PRKAG3, SYNM, XIRP2, FBXO40, HSPB2-C11orf52, MYO18A, HSPB8, ASB11, XIRP1, NT5C1A, ASB10, SVIL, ZBTB47, MYOM2, TRIM54, SMTNL1, PPP1R3A, FABP3, CACNA1S,
PPDPFL, MYF6, SMPX, DES, MYBPC3, FXYD1, PPP1R3C, TNNT3, ATP2A1, SLC41A1, KCNJ12, MYZAP, LRRC2, MYOT, HJV, CACNG1, MYOZ2, TCAP, PPP1R12B, CASQ2, CAND2, TNNT1, ACO2, MAPKAPK2, TNNI2,
TNNC2, MYL3, RHOQ, DHRS7C, SORBS1, CLIC5, NMRK2, WI2-1896O14.1, AGL, PTP4A3, OGDH, SH3BGR, TCEA3, TXLNB, ASB2, YBX3, TACC2, FBP2, ADSS1, DUSP13B, MYOZ1, RYR2, GYS1, SEMA6C, COQ8A,
STBD1, AMPD1, MYPN, HSPB6, TNNI1, AC013461.1, SMCO1, TMOD4, RRAD, KLHL31, KIF1C, SAMD4A, MYH7, CSRP3, OBSCN, PLN, LDHD, FHOD3, NEXN, MYO18B, SGCA, HRC, KIF13A, MAP4, CA3
